Disease: Intellectual disability-epilepsy-dental anomalies-facial dysmorphism syndrome
Species: Homo sapiens
Database: Orphanet rare diseases and associated genes
Identifier: ORPHA:684232
Parent terms: is a Malformation syndrome with odontal and/or periodontal component; is a Multiple congenital anomalies/dysmorphic syndrome-intellectual disability; is a Monogenic disease with epilepsy; is a Genetic multiple congenital anomalies/dysmorphic syndrome-intellectual disability; is a Genetic malformation syndrome with odontal and/or periodontal component

Associated genes (1):
- SATB1 (SATB homeobox 1): disease-causing germline mutation(s), PMID:33513338
